# Nicotinic acetylcholine receptor signaling pathway

Organism: Rattus norvegicus
Source: PANTHER Pathway, Enrichment Map gene sets
Note: members projected from human orthologs

Genes (56):
Myh11, Myo19, Slc6a8, Actb, Actg2, Chrna9, Myo1e, Myo6, Myh3, Chrna5, Myo5a, Myo1g, Chrna6, Myh8, Myo5c, Myo7a, Myo1f, Myh10, Myo10, Chrnb1, Slc18a3, Myh9, Plekhh3, Chrng, Acta1,
Actg1, Myo1d, Chrna3, Myo1b, Chrnd, Myh7, Chrnb4, Chrna1, Myh6, Chrne, Myo3b, Myh4, Myh7b, Chrnb3, Myo1a, Slc5a7, Chrna10, Myo1c, Chrna2, Myo5b, Myo9a, Myh2, Myo15a, Slc44a3, Actc1,
Myo7b, Myo16, Actr1a, Actbl2, Chrnb2, Chrna4

Identifier: P00044
